Cell type: Brown adipocytes, Adipose
Species: Mus musculus
Database: singleCellBase
Papers: Perivascular adipose tissue-derived stromal cells contribute to vascular remodeling during aging
Tissue: Adipose

Markers, PMID 31087498 (5):
- Pecam1 (platelet/endothelial cell adhesion molecule 1)
- Pgc1alpha
- Ucp1 (uncoupling protein 1 (mitochondrial, proton carrier))
- Cdh5 (cadherin 5)
- Pparg (peroxisome proliferator activated receptor gamma)
